Organism: Danio rerio
Source: ZFIN single-gene phenotypes, by affected structure or process
Aspect: biological process

Genes whose perturbation gives this phenotype (3):
- xylt1 (xylosyltransferase I): (premature) xylt1<b1128/b1128> (AB) ZDB-PUB-110914-16
- fam20b (FAM20B glycosaminoglycan xylosylkinase): (premature) fam20b<b1127/b1127> (AB) ZDB-PUB-110914-16
- gfpt1 (glutamine--fructose-6-phosphate transaminase 1): (disrupted) gfpt1<j23e1/j23e1> (SJD/C32) ZDB-PUB-070625-3

Further genes annotated to more specific terms (2):
ewsr1a mbtps1

Phenotype: chondrocyte development
The process whose specific outcome is the progression of a chondrocyte over time, from its commitment to its mature state. Chondrocyte development does not include the steps involved in committing a chondroblast to a chondrocyte fate.
Identifier: GO:0002063
Parent terms: is a cell development; part of chondrocyte differentiation
Child terms with annotated genes: chondrocyte hypertrophy (2); chondrocyte morphogenesis (1)
